Organism: Xenopus tropicalis
Source: Gene Ontology annotations
Aspect: cellular component
Evidence codes: IBA biological aspect of ancestor; ISS sequence or structural similarity

Genes annotated directly (2):
- tdrd7 (tudor domain containing 7): located in, ISS
- tbrg4 (transforming growth factor beta regulator 4): is active in, IBA

Further genes annotated to more specific terms (233):
pias3 ago1 XB5951253 alkbh5 g3bp1 rbm11 rock1 ylpm1 ddx6 dcp2 crnkl1 ctr9 lsg1 helz atxn2 zpr1 ppp1cc dcps srp54 poldip3 psme4 piwil4 alyref sfpq prpf40a
g3bp2 smu1 srsf10 fam76b nono endov ddx1 mael hnrnpu LOC100491668 smndc1 lsm2 dcp1a ythdf1 limd1 lsm6 frg1 henmt1 scnm1 spop rchy1 piwil2 maml3 pqbp1 habp4
srsf6 ogg1 edc3 prpf40b pnisr larp1b smn1 tial1 zc3h12c wt1 tdrd1 ddx4 pkp1 aff2 hmbox1 btbd1 u2af2 uspl1 MGC89871 cnot3 rbpms2 inppl1a zc3h12a dgkq pan2
abitram arglu1 khnyn thoc5 fbl tdrd5 znf830 ythdf2 ppih samd4b sarnp srsf5a wtip ccnl2 dis3l2 pias2 pabpc1 ascc3 mcrip2 ago2 LOC100144954 cdc5l chtop ago4 wtap
nxf1 cwc22 vcp plcb1 dazap2 srsf3 mov10 lin28a mcrip1 ccnl1 prpf18 zc3h12b ythdf3 fto zfp36 maml2 pskh1 eif2s1 pum2 frx1l ddx3x prpf4 dyrk1a tenm1 zar1
pabpc4 fyttd1 larp4 edc4 setd1b vrk1 cnot1 tardbp tdrkh dhx36 ago3 glis2 fxr1 trim71 fmr1 dcp1b lsm1 ssb rc3h1 rnps1 akap17a pan3 cnot9 piwil3 tnrc6c
thoc7 rbm15b rmi2 prpf31 zar1l rbm8a arc cnot2 larp1 dkc1 cdk12 eif4enif1 shfl stau1 ppp1ca atoh8 casc3 lsm3 nufip2 ddx19b pum1 toe1 setd1a asz1 blvrb
srpk3 hspb3 LOC116406627 zar1l2 tia1 sf3b1 eif3b LOC100490872 cnot8 cpsf6 cbll1 larp4b sumo1 sf3a1 btbd2 ddx25 pias1 pnn upf1 eif4e2 pin1 lsm10 atxn2l tnrc6a dyrk1a.2
prpf6 snrpg ifngr1 lsm4 thoc3 mtrex tgs1 maml1 csde1 msl1 rbpms patl2 gtf2h2 zfand1 eif4a3 ppp1r8 srsf1 XB5854344 snrnp70 tnrc6b arl6ip4 ak6 ddx46 pspc1 cdk13
lsm14a tut1 igf2bp3 coil zc3h14 pnrc2 LOC100497901 tdrd6

GO term: ribonucleoprotein granule
A non-membranous macromolecular complex containing proteins and translationally silenced mRNAs. RNA granules contain proteins that control the localization, stability, and translation of their RNA cargo. Different types of RNA granules (RGs) exist, depending on the cell type and cellular conditions.
Identifier: GO:0035770
Synonyms: mRNP granule; RNP granule
Parent terms: is a intracellular membraneless organelle; is a supramolecular complex
Child terms with annotated genes: cytoplasmic ribonucleoprotein granule (119); nuclear ribonucleoprotein granule (120)
